naphthalene catabolic process
Aspergillus nidulans FGSC A4, Gene Ontology annotations

The chemical reactions and pathways resulting in the breakdown of naphthalene.

Identifier: GO:1901170
Synonyms: naphthalene breakdown; naphthalene catabolism; naphthalene degradation
Parent terms: is a hydrocarbon catabolic process
Aspect: biological process
Evidence codes: IEA electronic annotation

Genes annotated directly (1):
- ANIA_06936 (2-hydroxychromene-2-carboxylate isomerase): involved in, IEA
